gallbladder adenocarcinoma
Caenorhabditis elegans, Alliance of Genome Resources disease annotations

A gallbladder carcinoma that derives from epithelial cells of glandular origin.

Identifier: DOID:3500
Synonyms: adenocarcinoma of the gallbladder
Parent terms: is a adenocarcinoma; is a gallbladder carcinoma
Evidence codes: IEA electronic annotation

Associated genes (3):
- acn-1 (Inactive angiotensin-converting enzyme-related protein): implicated via orthology, IEA based on ACE (Hsa)
- cdk-1 (Cyclin-dependent kinase 1): marker via orthology, IEA based on CDK1 (Hsa)
- ddr-2 (Discoidin domain-containing receptor tyrosine kinase B): implicated via orthology, IEA based on DDR2 (Hsa)
